Cell type: Mesenchymal cell, Pancreas, Breast Cancer
Species: Homo sapiens
Database: CellMarker 2.0
Cell Ontology: CL:0008019
Papers: m 6 A demethylase ALKBH5 inhibits pancreatic cancer tumorigenesis by decreasing WIF-1 RNA methylation and mediating Wnt signaling. Molecular cancer 2020 (PMID 31906946)
Tissue: Pancreas
Condition: Breast Cancer

Marker genes (3):
- Fibronectin: experiment (PMID 31906946)
- N-cadherin: experiment (PMID 31906946)
- Vimentin: experiment (PMID 31906946)
